Organism: Mus musculus
Source: miEAA, miRPathDB GO Biological process mature

microRNAs (13):
- mmu-miR-532-5p
- mmu-miR-34c-5p
- mmu-miR-582-5p
- mmu-miR-135b-5p
- mmu-miR-23a-3p
- mmu-miR-503-5p
- mmu-miR-449c-5p
- mmu-miR-664-3p
- mmu-miR-449a-5p
- mmu-miR-511-5p
- mmu-miR-135a-5p
- mmu-miR-23b-3p
- mmu-miR-449b

microRNA set: response to steroid hormone
